protein metabolic process
Mus musculus, Gene Ontology annotations

The chemical reactions and pathways involving a protein. Includes protein modification.

Identifier: GO:0019538
Synonyms: cellular protein metabolic process; cellular protein metabolism; protein metabolic process and modification; protein metabolism; protein metabolism and modification
Parent terms: is a macromolecule metabolic process; is a primary metabolic process
Child terms with annotated genes: translation (443); proteolysis (575); Notch receptor processing (12); glycoprotein metabolic process (333); hemoglobin metabolic process (16); protein repair (6); protein catabolic process (932); protein modification process (1642); lipoprotein metabolic process (90); amyloid precursor protein metabolic process (24); rhodopsin metabolic process (1); prosthetic group metabolic process (6); protein maturation (610); protein biosynthetic process (443); insulin metabolic process (27); cytochrome metabolic process (2); amyloid fibril formation (20)
Aspect: biological process
Further genes annotated only to more specific terms: 3512
Evidence codes: ISS sequence or structural similarity

Genes annotated directly (2):
- Numbl (numb-like): involved in, ISS
- Necab3 (N-terminal EF-hand calcium binding protein 3): involved in, ISS
